Disease: stuttering
Species: Rattus norvegicus
Database: Rat Genome Database disease ontology annotations
Description: An articulation disorder characterized by involuntary sound repetition and disruption or blocking of speech.
Identifier: DOID:0060243
Synonyms: acquired stuttering; adult stuttering; childhood stuttering; developmental stuttering; familial persistent stuttering; stammering
Parent terms: is a articulation disorder
Child terms with annotated genes: Familial Persistent Stuttering 1 (1); Familial Persistent Stuttering 4 (1)
Evidence codes: ISO sequence orthology

Genes annotated directly (6):
- Abca4 (ATP binding cassette subfamily A member 4): ISO from ClinVar PMID:11017087
- Ap4e1 (adaptor related protein complex 4 subunit epsilon 1): ISO from ClinVar PMID:25741868
- Cntnap2 (contactin associated protein 2): ISO from CTD PMID:21108403
- Dmd (dystrophin): ISO from ClinVar PMID:15643612
- Lztr1 (leucine zipper like post translational regulator 1): ISO from ClinVar PMID:25741868
- Prx (periaxin): ISO from ClinVar PMID:25741868

Further genes annotated to more specific terms (1):
Armc3
